CTD Gene-Chemical Interactions
Organism: Homo sapiens
Source: Harmonizome
Chemical-gene interactions curated from literature

## 2,4-dibromophenol
A bromophenol that has formula C6H4Br2O. (Chemical Entities of Biological Interest Ontology, CHEBI_34238)
Genes: TTR

## ankaflavin
Genes: PPARA

## dihydrosanguinarine
A benzophenanthridine alkaloid obtained by selective hydrogenation of the 13,14-position of sanguinarine. (Chemical Entities of Biological Interest Ontology, CHEBI_17209)
Genes: CASP3, CASP9, NQO1

## RV 538
Genes: CDKN1A, UGCG

## Fluconazole
A member of the class of triazoles that is propan-2-ol substituted at position 1 and 3 by 1H-1,2,4-triazol-1-yl groups and at position 2 by a 2,4-difluorophenyl group. It has been shown to exhibit antifungal activity. (Chemical Entities of Biological Interest Ontology, CHEBI_46081)
Genes: CYP2C19, CYP2C9, CYP3A4, CYP51A1, NR1I3, UGT2B7

## N-bromotaurine
Genes: HMOX1, IL10, IL12B, IL6, NOS2, TNF

## 1,2-Dipalmitoylphosphatidylcholine
Genes: CXCL8, IL6, PRNP

## 7-methylbenzanthracene
Genes: AHR, IL2

## Polyenes
An olefin that contains more than one carbon-carbon double bond. (Chemical Entities of Biological Interest Ontology, CHEBI_48121)
Genes: ABCB1

## trimethylamine
A tertiary amine that is ammonia in which each hydrogen atom is substituted by an methyl group. (Chemical Entities of Biological Interest Ontology, CHEBI_18139)
Genes: FMO3, TAAR5

## falcarindiol
An organic molecular entity that has formula C17H24O2. (Chemical Entities of Biological Interest Ontology, CHEBI_69236)
Genes: KEAP1, NFE2L2

## o-Phthalaldehyde
Genes: IL4

## decursin
A coumarin that has formula C19H20O5. (Chemical Entities of Biological Interest Ontology, CHEBI_4353)
Genes: ACHE, AR, KLK3, PARP1

## 2',4'-dihydroxychalcone
Genes: CASP3, UGT1A1, UGT1A10, UGT1A7, UGT1A8, UGT1A9

## FR 190997
Genes: BDKRB2

## 4-aminobenzamidine
Genes: KLK1

## 3-hydroxydesloratadine
Genes: UGT1A1, UGT1A3, UGT1A8, UGT2B15

## Uracil
Genes: TP53

## telithromycin
Genes: ABCB11, CYP3A4, IFNG, IL1A, TNF

## 9-anilinoacridine
Genes: TNF

## lysocellin
Genes: CCND1, RB1

## Uroporphyrinogens
Genes: CYP1A2, UROD, XDH

## Megestrol
A 3-oxo Delta(4)-steroid that is pregna-4,6-diene-3,20-dione substituted by a hydroxy group at position 17. (Chemical Entities of Biological Interest Ontology, CHEBI_6722)
Genes: CLU, GAL, GAP43, NR1I2, RET, TIMP1

## cyclohexanone
A cyclic ketone that consists of cyclohexane bearing a single oxo substituent. (Chemical Entities of Biological Interest Ontology, CHEBI_17854)
Genes: GLUD1

## Norfenfluramine
Genes: HTR2A, HTR2B, HTR2C

## benzo(j)fluoranthene
A naphthalene that has formula C20H12. (Chemical Entities of Biological Interest Ontology, CHEBI_82291)
Genes: AHR, AR

## benthiocarb
Genes: ACHE, AR, NR1I2

## myristicin
An organic molecular entity that has formula C11H12O3. (Chemical Entities of Biological Interest Ontology, CHEBI_68234)
Genes: CASP3, CYP1A1, CYP1A2, CYP3A4, PARP1

## rasagiline
Genes: GDNF, MAOB, RELA

## hypsiziprenol A9
Genes: CCND1, CCNE1, RB1

